Organism: Mus musculus
Source: Gene Ontology annotations
Aspect: molecular function
Evidence codes: ISO sequence orthology; ISS sequence or structural similarity

Genes annotated directly (1):
- Slc52a2 (solute carrier protein 52, member 2): enables, ISS; ISO

GO term: 4-hydroxybutyrate receptor activity
Combining with 4-hydroxybutyrte to initiate a change in cell activity.
Identifier: GO:0062124
Synonyms: gamma-hydroxybutyrate receptor activity
Parent terms: is a signaling receptor activity
